MP_ABNORMAL_CIRCULATING_ENZYME_COENZYME_ACTIVITY
Mus musculus, MSigDB 2026.2.Mm, Mammalian Phenotype Ontology

altered ability of any enzyme or their cofactors, to act as catalysts to induce chemical changes in other substances in the blood

Exact source: MP:0014948

Members (10):
Uros Gapdh Lrp2 Ldha Aldh2 Gba1 Scube3 Pon1 Gpi1 Abcb4
